Transcription factor: AKNA (AT-hook transcription factor)
Species: Homo sapiens
Database: ChEA3 tissue library, breast
Content: genes co-expressed with the factor in samples of this tissue

Co-expressed genes (300):
CIITA NLRC5 MYO1G PARVG CCDC88B CD6 JAK3 DOCK8 TMC8 ARHGAP45 CD22 IL10RA RASGRP2 CORO1A NLRC3 ARHGEF1 ARHGAP30 IKZF3 ITGAL RASAL3 PTPN7 FAM78A NLRP1 PAX5 TBC1D10C
IKZF1 NCKAP1L CD37 IL16 WDFY4 CYTH4 FCRL1 FCMR PLCB2 CTB-133G6.1 NIBAN3 TRAF3IP3 ADAM28 IL2RB AKAP13 DOCK2 NPIPB4 NCF1 GVINP1 CLEC2D TRAF1 PLEKHG2 ACAP1 MYO1F TIFAB
TRAC KCNC4 ZNF831 DERL3 ATP5MC2P3 CD74 HLA-DOA CFLAR DNHD1 GRAPL SZT2 PCMTD1P1 SCML4 PSD4 PTPRCAP FLT3LG P2RY8 TMC6 CARD11 AGO3 PIK3CD APOBEC3G ARHGAP4 DNAH1 CARNS1
CD53 MTATP6P17 PTPRC CARMIL2 SASH3 TNFRSF13C RP11-126O22.1 RP11-206L10.2 CD38 RASSF2 VAV1 CD180 CD79A DOK3 NCF1B PCSK7 TRBV6-1 CD19 EZH1 CLEC17A ZAP70 TRAJ21 LIMD2 PIM2 FYN
FMNL1 TLR10 YWHAQP5 CHST12 BCL11B LINGO3 SIRPG RP11-472I20.6 TBC1D27P ABCA7 PTPN6 MAP4K1 GRAP LYL1 INPP5D EHBP1L1 APBA3 IGHD3-16 RIPOR2 ZNF276 MAN1C1 ZNF154 ZC3H12D HLA-E RP11-274B21.2
AC066615.1 BTBD6P1 ORAI2 SPDYE2B IGKC LSP1 DGKD TCF7 PLA2G2D FMNL3 PVRIG TNFRSF25 RP11-126O22.3 ARID3B MX2 CR2 CSF2RB SEPTIN1 JMJD7-PLA2G4B KCNAB2 HLA-C ITGAX SNX29P2 TRAJ6 RP11-184I16.3
IGKJ5 NAPSB LAT2 MS4A1 KMT2D ARAP1 SLA LENG8 FGD5P1 NIP7P3 RESF1 ACSF3 DCANP1 LILRB1 RP11-384K6.6 C16orf82 SPDYE16 TDRD10 TRBJ2-2P IRF8 HLA-DQB1 ADA2 ATM SNX20 ARID1A
CBX7 TRIM56 RNF213 SYNE3 ARID1B GIMAP5 SIPA1 ANKRD44 MLLT6 HNRNPA1P9 RP11-126O22.5 RHBDF2 TRAJ12 SVOP TRIM22 FCGR2B BLK MICAL1 LAIR1 ZNF101 TRAJ26 IGHV3-30-2 RP13-1056D16.2 NPIPB5 HLA-U
CYBC1 CARD8 TRBV15 XAF1 SELPLG BICDL1 DENND3 MYO9B STAT5A RASA4 GGA1 N4BP2L2 RND2 AP000347.2 ITGB2 HLA-DQA1 GOLGA6L4 MILR1 APOL3 RAPGEF1 ZBP1 CD84 CD27 TRAJ19 AP000925.2
TRAJ35 RP11-731D1.3 SH2D3C IGHJ3P STING1 GBGT1 RP11-693N9.2 FNBP1 MTND4LP17 POLR2J3 RREB1 LRCH4 ALOX5 IL12RB1 SIRAL2 CD3E PHF1 ITPKB TAS1R1 ERMN HCLS1 ZNF506 RP11-686D22.10 TECPR1 GABPB2
MAP4K2 CCL21 SH3BP2 ST3GAL2 SH2D2A USP20 TAGAP CTB-56J15.1 RP11-136C24.1 HMGB3P21 GOLGA6L9 PRKD2 TRANK1 IGHD CCR7 RP11-383G6.4 BICRA MPV17L ZNF74 ELMO1 PLEKHO2 CTC-571O20.1 SNX18P2 SLC16A11 RCSD1
LGALS9 LBH CERKL AAK1 NDUFA3P3 RP13-93L13.1 VDAC2P4 AL445183.1 ZNF264 SP140 RBM33 TRAPPC12 NCF1C AKIRIN1P2 ZNF7 SRRM2 KMT2B HSPE1P7 HAPLN4 TRBJ2-6 RP11-632K21.7 AC007790.4 RBM6 CCDC69 RP11-432M8.2
